# SDAD1

Organism: Homo sapiens
Source: Harmonizome dataset Pathway Commons Protein-Protein Interactions
Set type: interacting protein
Association: protein-protein associations from low-throughput or high-throughput protein-protein interaction data
Measurement: association by data aggregation

SDA1 domain containing 1.  (NCBI Entrez Gene Database, 55153)

Genes (597):
NOB1, RBM27, LMNB1, ZC3H18, EXOSC9, BUD13, RPS3A, RPS18, POLR3A, SMARCC1, SLC25A3, RBMX, CNP, FAR1, CTTN, ILF3, CAPRIN1, TFAM, CHCHD1, HNRNPH1, HNRNPM, HMGB1, HMGB3, LUC7L2, RPL10,
DNAJC9, SRRM1, LYAR, HIRIP3, THRAP3, DRG1, PEG10, STT3B, MRPS17, HNRNPA3, C1QBP, HNRNPA1, SNRPB2, H1-0, ASPH, UTP3, H3-3A, TTC7A, NAA38, USP7, UBAP2L, PRMT1, CTNNB1, TSR1, PIP4K2B,
NUP88, PKP2, EIF2S1, LYN, RPS26, SNRNP200, RPS9, MRPL15, RRP12, ACLY, SSR4, PTCD3, RPL27, MICU1, ILF2, HNRNPU, SRSF5, SRP14, IGF2BP3, LIG3, NAP1L1, MRPS28, LSR, TOP1, NPLOC4,
TUBB, DARS1, NAT10, CPSF2, PRPF3, RPL7A, CSNK2B, GUF1, MCM3, CILK1, LSM14B, LSM3, ESYT1, CIRBP, FBRS, CDK11A, AUH, RPS8, FIP1L1, BUD23, PPAN, QARS, RFC1, PRPF6, XRCC6,
KHSRP, TUFM, ALG3, PPP1R12A, MRPS12, MCM2, CPT1A, PNN, IGF2BP2, LSM6, BYSL, EPRS1, NUDT21, NSD2, HADHA, NCAPD3, RPL31, LYZ, ATP5F1D, MRPL18, SF3B3, SLIRP, RPS17, EIF3B, RPS11,
ZC3H4, JCAD, SLC27A2, BRD2, COIL, NMT1, SAP30BP, MICU2, HNRNPA2B1, ZNF326, DAP3, CTNND1, HNRNPK, PUF60, GNL2, LIMA1, SART1, RPL36A, TFB2M, SQSTM1, PCGF5, ZRANB2, NARS1, FMR1, PLK1,
LMNA, DDX56, RPL26L1, NXF1, HACD3, RPS3, RPL8, U2AF1, CPSF7, SFPQ, RNF2, FUS, MRPS27, ATAD3A, RRP1B, SMU1, HARS2, HDLBP, SNRPA1, ATP5F1A, DDX51, TARBP2, RBM3, RYBP, U2AF2,
NOC2L, RPN1, TGIF1, DYRK1B, CAVIN1, HNRNPDL, ESYT2, RPS4Y2, RPL23A, PDF, PRKDC, RARS1, GNL3, PKP3, RPS2, GTF2I, SSB, PLRG1, DHCR24, BCAS2, NOP2, EML4, SERBP1, RPL36, RECQL,
KPNB1, YTHDF2, PRRC2C, RFC4, ASF1A, SF3A3, LMNB2, RBM26, CKAP4, DDX47, MRPL12, PLCD3, RTCB, MRPS15, PLEC, DDX5, TRA2B, AKAP1, STRAP, HADHB, HSPA8, YBX1, RPL21, IK, RPS29,
FASTKD2, ATP5F1C, LSM1, H1-10, DDRGK1, ERI1, MCM4, FEN1, EIF2S2, PRKCD, TIAL1, NKAP, RPS25, FN1, CSDE1, ANXA2, PEG3, FBL, EMG1, DDX17, RPS24, PNO1, DCAF7, ZCCHC3, SOX15,
RPS10, PABPN1, CAMK2G, UFL1, SNRPC, ADD3, RPS12, RPL17, LSM7, ABLIM3, HEXIM1, DTYMK, DDOST, MTREX, RPS13, RNMT, AIMP1, RPS7, IARS1, SND1, RGS7, NOP16, GTF2E2, SRSF2, HNRNPUL2,
NOP14, SLC3A2, NOA1, TSLIG2, CDC5L, HNRNPC, UBC, ZNF687, EIF3A, BMS1, MCM7, EIF3J, LZTS2, EPB41L1, ATIC, RBM42, RBM19, RPS28, SGPL1, FUBP1, DDX28, CPSF6, KARS1, UBA52, RPS6,
NOLC1, PES1, TAF15, EXOSC5, PBXIP1, SF3B2, GPATCH2, NOC3L, RPL27A, TRMT6, RPL15, PTBP1, FGFBP1, ZNF185, DDX27, FBRSL1, HKDC1, TRIM28, ARHGEF6, FXR1, MPHOSPH10, DDX1, EPB41L2, EFCAB14, DTX3L,
HAGHL, NOM1, SAP18, MARCKS, ARK2N, EXOSC6, LARP1, RNF111, SYNCRIP, DDX6, RSL1D1, DEK, RPL22, NOP9, KHDRBS1, ZC3HAV1, DHX15, TSLIG3A, RPP30, SF3B1, EIF3C, RPSA, MAP4, TARS2, SNRPD1,
ADD1, CPSF1, CSNK2A1, DIS3, CCDC86, HNRNPF, HNRNPAB, G3BP1, MRPS23, TRIM25, PPP1CA, MCM6, TIA1, CDC42, RPLP2, GTF3C4, EHHADH, EIF4G1, PCBP2, PRPF19, TFPI, EFTUD2, RPS27, MRPS7, POLRMT,
TARDBP, SRPRB, USP10, UTP23, POLR1C, TJP1, SDC2, AUTS2, XRCC5, NFATC2IP, SNRNP70, MARCKSL1, RPS14, LSM2, PUS1, POLR1A, MOGS, EXOSC4, MAGT1, ZNF787, HP1BP3, SRSF11, RPL4, PIP4K2C, RING1,
MSH2, GAR1, RPS15, RPL3, EWSR1, H1-5, SRSF7, IQGAP1, MRPS26, POP1, GTPBP4, MTDH, KPNA2, EIF4B, NELFB, KCTD12, PABPC1, GTF3C2, RPL6, RPL5, ADARB1, HNRNPLL, MRPL41, USP39, RPL19,
HNRNPL, PARP1, UTP14A, HMGB2, SRP9, CSTF3, HSPA9, API5, SNW1, ALYREF, LARP7, NUCLEOLIN, YBX3, DAZAP1, SYNE1, HSPA1B, NOC4L, DDX54, JUP, TMEM214, SUB1, NOP53, XRN2, AHNAK, ESF1,
FAM120A, TSLIG3B, SRSF3, IQSEC1, POP5, RBM39, NIPSNAP1, CTCF, NOP56, LAMP1, MARVELD2, TRMT112, EIF4H, GTF3C5, MIOS, RPS15A, DDX18, UTP18, HSP90AB1, PRPF31, BCLAF1, TRMT61A, EIF3E, RPL26, RPS23,
PUM3, PRRC2A, LSM14A, LUC7L, ATP5PD, ZFP91, H4C6, DDX3X, PPP1R10, GTF2B, HNRNPR, GPC4, RPL18, SNRPD2, SLTM, IGF2BP1, NSUN2, NONO, GTPBP10, PSPC1, MATR3, WDR5, RSRC2, HEXIM2, DDX42,
DBR1, MYO1C, SNTB2, ELAVL1, CTNNA1, MRPS9, PIP4K2A, SPATS2L, CDK11B, RPS4X, DECR1, MARK2, MRPS31, CCNL1, RBM15, PECR, DKC1, LDHA, DDX3Y, AIMP2, ARHGEF7, MARS1, TBL2, MCM5, DDX50,
SUPT5H, WDR43, TCOF1, SIPA1L1, RTRAF, DPY30, HPSE, MRPS18B, MRM1, LRPPRC, PCBP1, HSP90AA1, GEMIN5, RPL38, RPL23, PRPF4, GTF3C1, A1CF, ZC3H15, LAD1, COBLL1, HNRNPA0, G3BP2, C19orf53, SRSF6,
CAVIN3, KMT2A, LAMA5, RBM12, CCDC59, HNRNPH3, BCR, PNPLA6, SRRT, LARS1, POLR1G, CSNK2A2, POLD1, MYBBP1A, POLR2H, LARP4, GFPT1, EIF2S3, PUS7, POLR2E, SREK1, HNRNPD, GPATCH4, SLC1A3, LRRC59,
DDX21, AKAP8, PCGF3, ST6GAL2, YAF2, SNRPD3, MSH6, RPL32, DUS3L, RBM14, H1-4, NRP1, GRWD1, NKAPD1, DHX9, RPL24, RPL35, EIF3F, DNAJC13, CCNL2, MRPL40, MRPS14

Link: http://www.ncbi.nlm.nih.gov/gene/55153
